Compound: PD230526
Species: Homo sapiens
Database: Probes & Drugs

Targets (6):
- HTT (huntingtin): biochemical pActivity 4.45
- RCE1 (Ras converting CAAX endopeptidase 1): biochemical pActivity 5.69
- FTL (ferritin light chain): biochemical pActivity 4.55
- RAB9A (RAB9A, member RAS oncogene family): biochemical pActivity 5.5
- RORC (RAR related orphan receptor C): biochemical pActivity 5.35
- LMNA (lamin A/C): biochemical pActivity 5.35
